Organism: Candida tropicalis MYA-3404
Source: Gene Ontology annotations
Aspect: biological process
Evidence codes: IEA electronic annotation

Genes annotated directly: acts upstream of or within, IEA (10):
OFI1, WOR2, CZF1, RAS1, CYR1, SAC7, EFH1, FLO8, WOR3, WOR1

GO term: positive regulation of phenotypic switching
Any process that activates or increases the frequency, rate or extent of phenotypic switching.
Identifier: GO:1900241
Synonyms: up regulation of phenotypic switching; up-regulation of phenotypic switching; upregulation of phenotypic switching
Parent terms: is a positive regulation of cellular process; is a regulation of phenotypic switching
Regulates: positively regulates phenotypic switching
